Organism: Homo sapiens
Source: Probes & Drugs

Targets (13):
- HDAC6 (histone deacetylase 6): biochemical pActivity 6.23
- KMT2A (lysine methyltransferase 2A): biochemical pActivity 5.22
- LMNA (lamin A/C): biochemical pActivity 4.45
- MAPT (microtubule associated protein tau): biochemical pActivity 5.1
- MEN1 (menin 1): biochemical pActivity 5.22
- NFKB1 (nuclear factor kappa B subunit 1): biochemical pActivity 6.05
- NFKB2 (nuclear factor kappa B subunit 2): biochemical pActivity 6.05
- NPC1 (NPC intracellular cholesterol transporter 1): biochemical pActivity 5.25
- POLB (DNA polymerase beta): biochemical pActivity 4.65
- RAB9A (RAB9A, member RAS oncogene family): biochemical pActivity 6.15
- RELA (RELA proto-oncogene, NF-kB subunit): biochemical pActivity 6.05
- RORC (RAR related orphan receptor C): biochemical pActivity 5.0
- SMN1 (survival of motor neuron 1, telomeric): biochemical pActivity 6.05

Compound: FRENTIZOLE
